# amino acid transmembrane transport

Organism: Pseudomonas aeruginosa PAO1
Source: Gene Ontology annotations
Aspect: biological process
Evidence codes: IBA biological aspect of ancestor; IEA electronic annotation

The process in which an amino acid is transported across a membrane.

Genes annotated directly (1):
- mtr (tryptophan permease): involved in, IEA; IBA

Genes annotated directly: involved in, IEA (32):
- chpE (chemotactic transduction protein ChpE)
- PA1341 (amino acid ABC transporter permease)
- PA2042 (serine/threonine transporter SstT)
- PA1620 (hypothetical protein)
- PA4507 (hypothetical protein)
- PA4194 (ABC transporter permease)
- PA3641 (amino acid permease)
- PA4023 (transporter)
- braG (ABC transporter ATP-binding protein)
- PA1819 (amino acid permease)
- PA1194 (amino acid permease)
- PA4193 (ABC transporter permease)
- PA2533 (sodium:alanine symporter)
- PA1339 (amino acid ABC transporter ATP binding protein)
- PA5341 (hypothetical protein)
- PA4365 (transporter)
- PA5152 (ABC transporter ATP-binding protein)
- PA1256 (amino acid ABC transporter ATP binding protein)
- PA2202 (amino acid permease)
- gltP (glutamate/aspartate:proton symporter)
- PA3665 (hypothetical protein)
- PA4192 (ABC transporter ATP-binding protein)
- PA5074 (ABC transporter ATP-binding protein)
- PA2710 (hypothetical protein)
- PA1916 (amino acid permease)
- PA2203 (amino acid permease)
- hisP (histidine ABC transporter ATP-binding protein HisP)
- PA3766 (aromatic amino acid transporter)
- PA5155 (amino acid ABC transporter permease)
- PA2252 (AGCS sodium/alanine/glycine symporter)
- PA2929 (hypothetical protein)
- aotP (arginine/ornithine ABC transporter ATP-binding protein AotP)

Genes annotated directly: involved in, IBA (7):
- lysP (lysine-specific permease)
- PA0220 (amino acid APC family transporter)
- PA0789 (amino acid permease)
- PA1485 (amino acid permease)
- PA4804 (amino acid permease)
- PA4981 (amino acid permease)
- PA5097 (amino acid permease)

Further genes annotated to more specific terms (27):
- ambA (protein AmbA)
- arcD (arginine/ornithine antiporter)
- braB (branched-chain amino acid transporter)
- braC (branched-chain amino acid ABC transporter substrate-binding protein BraC)
- braD (branched-chain amino acid ABC transporter permease BraD)
- braE (branched-chain amino acid ABC transporter permease BraE)
- braF (ABC transporter ATP-binding protein)
- braZ (branched-chain amino acid transport system 3 carrier protein)
- dctA (C4-dicarboxylate transport protein)
- gltS (glutamate/sodium ion symporter GltS)
- PA0119 (C4-dicarboxylate transporter DctA)
- PA1340 (amino acid ABC transporter permease)
- PA1977 (hypothetical protein)
- PA2039 (hypothetical protein)
- PA2349 (hypothetical protein)
- PA2350 (methionine ABC transporter ATP-binding protein)
- PA2351 (ABC transporter permease)
- PA2916 (hypothetical protein)
- PA4757 (leucine export protein LeuE)
- PA4779 (hypothetical protein)
- PA4910 (ABC transporter ATP-binding protein)
- PA4912 (branched-chain amino acid ABC transporter)
- PA5249 (hypothetical protein)
- PA5503 (ABC transporter ATP-binding protein)
- PA5504 (D-methionine ABC transporter)
- PA5530 (MFS dicarboxylate transporter)
- putP (sodium/proline symporter PutP)

Identifier: GO:0003333
Synonyms: amino acid membrane transport
Parent terms: is a amino acid transport; is a transmembrane transport
Child terms with annotated genes: aspartate transmembrane transport (2); amino acid export across plasma membrane (4); proline transmembrane transport (2); D-alanine transmembrane transport (7); D-methionine transmembrane transport (5); amino acid import across plasma membrane (9); L-alpha-amino acid transmembrane transport (24); isoleucine transmembrane transport (5); basic amino acid transmembrane transport (1)
